Gene list: ChIP_CDX2_19796622
Species: Homo sapiens
Database: Harmonizome dataset ESCAPE Omics Signatures of Genes and Proteins for Stem Cells
Study: PMID:19796622
Set type: PubMedID
Association: gene-PubMedID associations by PubMedID of publication reporting gene signature
Measurement: association by data aggregation

Genes (301):
ELOVL4, ACKR2, ABCA5, PELI2, XPR1, SPEG, ITGA11, GCNT2, MYO1D, TCF12, CARTPT, JAM3, PHACTR2, SCCPDH, GLIPR2, TRIL, SUSD6, OXCT1, BHMT, PDZRN3, PPP6R3, ASXL3, DAAM1, KLHL40, TPBG,
FOXQ1, ERG, TULP4, DCT, ENTREP2, PCP4, MNX1, ELF5, KCND2, IFNGR2, PIP4K2A, FBN2, MYH10, HTT, RNF103, HOXD4, SPARCL1, PDE4DIP, NT5DC3, NEDD9, TMEM117, DOK4, CEP70, PHLPP1, OSBPL8,
ITGAV, SPTLC2, VAV3, NAV3, REEP3, DENND1A, PRB1, NEU1, MARK1, DNAH17, MYL6, CLMP, SYNJ1, ERO1A, F11R, TREML4, ETFBKMT, MAST2, CTDSP2, LMO4, SLC35G1, PTPRB, SLC8A1, PLA2G12B, SLCO6A1,
HOXC6, RAB22A, P4HA1, KRT20, RNF39, CACNA2D1, STK33, SIAH2, HOXB8, CLMN, HOXA10, DDHD1, SLC16A10, LARGE1, HOXA7, PGAM2, FABP5, MINAR1, RASSF4, SORBS1, PSD3, ESR1, B4GALNT2, OCIAD2, IP6K3,
HOXA9, TMEM243, TSPAN18, CLIC4, MSX2, ADAMTS3, SH2D4A, ATP8A1, IGF2, ST8SIA6, NIN, ITGB3, NCF2, CNRIP1, ESX1, CBLN4, KMT2E, ESRRG, HOXA5, ERC2, ZNF7, PTPN9, THBS1, HEATR6, HLA-A,
AKAP6, THBS4, RMND5A, ADH1A, HOXC8, PMP22, SLK, B3GAT2, C1QL3, CDA, OAS1, CIB2, PAN3, ELAC1, SCRN1, MAN1C1, SOBP, PTBP3, CREM, YPEL5, USP47, PRXL2A, ETV2, NIPAL1, ADIPOQ,
UBXN4, CAMK1, ZNF385B, FABP3, MUC20, NAT1, KRT8, GRID2, SGPP1, ANKRD44, MOB3B, SYVN1, TNNT3, SNX7, HSPB8, GULP1, TES, TRIO, DNMBP, MBNL3, WIPF1, C2, TAAR2, RCN2, DENND5B,
INSL6, SGCE, TPH2, PEG10, RNF152, FAM168A, BMPER, ZBTB10, CST9, IGF2-AS, FFAR4, ST3GAL3, MSX1, DAG1, PLPP3, CELF2, HOXC9, SDC2, IL10RB, MICU1, C2CD4B, COL25A1, PBX3, ERRFI1, SMPDL3A,
SYNPR, PAPSS2, ZW10, ZNF251, HPGD, IGF2BP3, VDAC3, TRPM6, COBLL1, WDFY4, EPX, ABCA4, SGCB, SMYD3, PROM1, ABCC5, GATA6, VCL, LRRC15, CUL3, WLS, ADCY8, MAFF, UBE2H, VPS26A,
HOXC4, ERN1, PIK3CB, CLDN7, KCTD6, JAK1, SLC30A4, GPR137B, MGAM, SNX1, AQP9, PHOX2B, SCML4, AGBL2, DMRT3, CADM1, EFCAB5, CSTA, APP, OLFM1, EDN1, ZDHHC2, LRRC4B, ARHGAP18, JAK2,
MFSD6, MAGI3, AKAP9, PLD1, FBXO32, MPV17L, OR6C1, PAM, LAMA2, ZNF641, HOXB7, CMTM8, CDH2, SCARA3, CD59, MLLT3, TMPRSS2, SATB1, SLC25A20, BTN1A1, GSX2, ZNRF4, SOX6, FGF2, GRIK3,
BHLHE22, JCAD, HELZ, SLC44A1, ZBTB44, WNT5A, MRPL23, NIBAN1, A2M, ZFAND5, CAPN1, GNAS-AS1, GPCPD1, HOXA3, HEXA, MTM1, SMARCA2, RTN1, CAMKK2, ATXN1, ANKRD66, PLA2G7, EDNRA, BCL6, FAM184A,
SH3BGR
